Organism: Rattus norvegicus
Source: miEAA, GO Annotations indirect mature

microRNAs (19):
rno-let-7b-5p, rno-miR-17-5p, rno-let-7a-5p, rno-miR-382-5p, rno-miR-92a-3p, rno-miR-320-3p, rno-miR-434-3p, rno-let-7i-5p, rno-miR-138-5p, rno-miR-450a-5p, rno-miR-185-5p, rno-miR-223-3p, rno-miR-451-5p, rno-miR-129-5p, rno-miR-378a-5p, rno-let-7d-3p, rno-let-7c-5p, rno-miR-144-3p, rno-miR-134-5p

microRNA set: RNA binding (GO:0003723)
